Organism: Arabidopsis thaliana
Source: Gene Ontology annotations
Aspect: molecular function
Evidence codes: IDA direct assay; IEA electronic annotation

Genes annotated directly (1):
- AT1G74470 (Pyridine nucleotide-disulfide oxidoreductase family protein): enables, IDA PMID:9492312; IEA

GO term: geranylgeranyl diphosphate reductase activity
Catalysis of the reaction: phytyl diphosphate + 3 NADP+ = geranylgeranyl diphosphate + 3 NADPH + 3 H+. This enzyme also catalyzes the reduction of geranylgeranyl-chlorophyll a into phytyl-chlorophyll a.
Identifier: GO:0102067
Parent terms: is a oxidoreductase activity, acting on the CH-CH group of donors, NAD or NADP as acceptor
